# EKC/KEOPS complex

Organism: Caenorhabditis elegans
Source: Gene Ontology annotations
Aspect: cellular component
Evidence codes: IBA biological aspect of ancestor; IEA electronic annotation

A protein complex involved in t6A tRNA modification. For example, in Saccharomyces cerevisiae the complex contains Bud32p, Kae1p, Gon7p, Cgi121p, and Pcc1p.

Genes annotated directly (4):
- F52C12.6 (Protein kinase domain-containing protein;non-specific serine/threonine protein kinase): part of, IBA; IEA
- F59A2.5 (L antigen family member 3): part of, IBA
- W03F8.4 (EKC/KEOPS complex subunit TPRKB): part of, IBA
- Y71H2AM.1 (N(6)-L-threonylcarbamoyladenine synthase): part of, IEA; IBA

Identifier: GO:0000408
Synonyms: endopeptidase-like kinase chromatin-associated protein complex; KEOPS/EKC complex; kinase, putative endopeptidase and other proteins of small size protein complex
Parent terms: is a transferase complex
